Organism: Homo sapiens
Source: Harmonizome dataset GO Molecular Function Annotations 2015
Set type: molecular function

Genes (17):
ARSA, ARSB, ARSD, ARSF, ARSG, ARSH, ARSI, ARSJ, ARSK, ARSL, GALNS, GNS, IDS, SGSH, STS, SULF1, SULF2

Gene list: sulfuric ester hydrolase activity
Catalysis of the reaction: RSO-R' + H2O = RSOOH + R'H. This reaction is the hydrolysis of any sulfuric ester bond, any ester formed from sulfuric acid, O=SO(OH)2. (Gene Ontology, GO_0008484)
Link: http://amigo.geneontology.org/amigo/term/GO:0008484
